Organism: Homo sapiens
Source: miEAA, TransmiR Transcription factors precursor

microRNAs (285):
hsa-mir-4730, hsa-mir-6868, hsa-mir-3178, hsa-mir-584, hsa-mir-12127, hsa-mir-636, hsa-mir-676, hsa-mir-4520-2, hsa-mir-4457, hsa-mir-6511b-1, hsa-mir-92b, hsa-mir-941-5, hsa-mir-6887, hsa-mir-4741, hsa-mir-1915, hsa-mir-4648, hsa-mir-4755, hsa-mir-4438, hsa-mir-6780b, hsa-mir-3193, hsa-mir-3150a, hsa-mir-6884, hsa-mir-378j, hsa-mir-4642, hsa-mir-10392,
hsa-mir-4796, hsa-mir-8059, hsa-mir-548an, hsa-mir-8086, hsa-mir-643, hsa-mir-24-1, hsa-mir-568, hsa-mir-1289-1, hsa-mir-6777, hsa-mir-4784, hsa-mir-6776, hsa-mir-4638, hsa-mir-4757, hsa-let-7a-3, hsa-mir-30a, hsa-mir-5695, hsa-mir-6801, hsa-mir-635, hsa-mir-3146, hsa-mir-933, hsa-mir-6825, hsa-mir-3180-2, hsa-mir-190a, hsa-mir-6513, hsa-mir-106b,
hsa-mir-612, hsa-mir-6799, hsa-mir-4258, hsa-mir-6749, hsa-mir-6081, hsa-mir-6852, hsa-mir-7114, hsa-mir-26a-2, hsa-mir-3189, hsa-mir-3175, hsa-mir-1913, hsa-let-7i, hsa-mir-3159, hsa-mir-559, hsa-mir-6751, hsa-mir-1278, hsa-mir-3163, hsa-mir-657, hsa-mir-3188, hsa-mir-27a, hsa-mir-200a, hsa-mir-7705, hsa-mir-12119, hsa-mir-6124, hsa-mir-10397,
hsa-mir-429, hsa-mir-6787, hsa-mir-1825, hsa-mir-4763, hsa-mir-6853, hsa-mir-7109, hsa-mir-6773, hsa-mir-6837, hsa-mir-6806, hsa-mir-7111, hsa-mir-548aq, hsa-mir-4728, hsa-mir-6090, hsa-let-7f-1, hsa-mir-4706, hsa-mir-1255b-2, hsa-mir-642a, hsa-mir-6804, hsa-mir-1322, hsa-mir-4485, hsa-mir-6736, hsa-mir-877, hsa-mir-3648-2, hsa-mir-4522, hsa-mir-183,
hsa-mir-3128, hsa-mir-1271, hsa-mir-6767, hsa-mir-4530, hsa-mir-7-1, hsa-mir-590, hsa-mir-5188, hsa-mir-3180-1, hsa-mir-8066, hsa-mir-3157, hsa-mir-6770-3, hsa-mir-12136, hsa-mir-6785, hsa-mir-182, hsa-mir-2278, hsa-mir-6084, hsa-mir-10396a, hsa-mir-4743, hsa-mir-632, hsa-mir-95, hsa-mir-4668, hsa-mir-8085, hsa-mir-6836, hsa-mir-33a, hsa-mir-4310,
hsa-mir-3677, hsa-mir-4326, hsa-mir-588, hsa-mir-1303, hsa-mir-101-2, hsa-mir-3619, hsa-mir-548k, hsa-mir-6750, hsa-mir-548l, hsa-mir-191, hsa-mir-5191, hsa-mir-149, hsa-mir-324, hsa-mir-4449, hsa-mir-203a, hsa-mir-93, hsa-mir-4756, hsa-mir-23b, hsa-mir-5696, hsa-mir-141, hsa-mir-425, hsa-mir-200b, hsa-mir-6076, hsa-mir-2276, hsa-let-7a-1,
hsa-mir-593, hsa-mir-6514, hsa-mir-548n, hsa-mir-941-3, hsa-mir-3177, hsa-mir-6857, hsa-mir-6823, hsa-mir-3646, hsa-mir-4306, hsa-mir-630, hsa-let-7b, hsa-mir-6728, hsa-mir-3164, hsa-mir-1255a, hsa-mir-27b, hsa-mir-1287, hsa-mir-3199-2, hsa-mir-3944, hsa-mir-4470, hsa-mir-4511, hsa-mir-4453, hsa-mir-454, hsa-mir-629, hsa-mir-4651, hsa-mir-1225,
hsa-mir-4802, hsa-mir-548e, hsa-mir-4635, hsa-mir-1183, hsa-mir-4256, hsa-mir-647, hsa-mir-598, hsa-mir-4664, hsa-mir-6844, hsa-mir-6827, hsa-mir-4660, hsa-mir-1285-1, hsa-mir-6803, hsa-mir-940, hsa-mir-586, hsa-mir-4444-1, hsa-mir-5699, hsa-mir-21, hsa-mir-3137, hsa-mir-621, hsa-mir-6780a, hsa-mir-4690, hsa-mir-4640, hsa-mir-548al, hsa-mir-33b,
hsa-mir-3140, hsa-mir-3122, hsa-mir-642b, hsa-mir-3180-3, hsa-mir-3661, hsa-mir-6511a-1, hsa-mir-6850, hsa-mir-3196, hsa-mir-12121, hsa-mir-200c, hsa-mir-6755, hsa-mir-7112, hsa-mir-4655, hsa-mir-7703, hsa-mir-339, hsa-mir-4523, hsa-mir-6732, hsa-mir-548aw, hsa-mir-96, hsa-mir-4779, hsa-mir-6759, hsa-mir-320a, hsa-mir-554, hsa-mir-1203, hsa-mir-4519,
hsa-mir-6737, hsa-mir-550a-1, hsa-mir-6802, hsa-mir-6867, hsa-mir-3614, hsa-mir-3909, hsa-mir-4632, hsa-mir-5000, hsa-mir-338, hsa-mir-25, hsa-mir-1184-1, hsa-mir-210, hsa-mir-23a, hsa-mir-6875, hsa-mir-6775, hsa-mir-761, hsa-mir-6797, hsa-mir-6510, hsa-mir-15b, hsa-mir-616, hsa-mir-2467, hsa-mir-3928, hsa-mir-378h, hsa-mir-203b, hsa-mir-5047,
hsa-mir-614, hsa-mir-6762, hsa-mir-4440, hsa-mir-9898, hsa-mir-941-2, hsa-mir-6872, hsa-mir-4657, hsa-mir-941-1, hsa-mir-1914, hsa-mir-4441, hsa-mir-4260, hsa-mir-2909, hsa-mir-301a, hsa-mir-3121, hsa-mir-1180, hsa-mir-6856, hsa-mir-6883, hsa-mir-7976, hsa-mir-3180-5, hsa-let-7d, hsa-mir-4504, hsa-mir-6501, hsa-mir-4645, hsa-mir-6770-1, hsa-mir-608,
hsa-mir-24-2, hsa-mir-22, hsa-mir-5587, hsa-mir-3064, hsa-mir-4751, hsa-mir-6819, hsa-mir-941-4, hsa-mir-1293, hsa-mir-1248, hsa-mir-16-2

microRNA set: KLF5
